# GO0000226 microtubule cytoskeleton organization

Organism: Mus musculus
Source: miEAA, miRWalk GO mature

microRNAs (19):
- mmu-miR-223-3p
- mmu-miR-425-5p
- mmu-miR-9-5p
- mmu-miR-17-5p
- mmu-miR-541-5p
- mmu-let-7b-5p
- mmu-miR-301b-3p
- mmu-miR-297a-5p
- mmu-miR-7b-5p
- mmu-miR-19b-3p
- mmu-miR-124-3p
- mmu-miR-15a-5p
- mmu-miR-34b-5p
- mmu-miR-324-3p
- mmu-miR-758-3p
- mmu-miR-181a-5p
- mmu-miR-136-5p
- mmu-miR-340-5p
- mmu-miR-24-3p
